Organism: Homo sapiens
Source: Enrichr library Azimuth 2023
Set type: marker genes of a cell type
Resource: https://azimuth.hubmapconsortium.org/

Genes (9):
- AQP3 (aquaporin 3 (Gill blood group))
- BAG1 (BAG cochaperone 1)
- GPR87 (G protein-coupled receptor 87)
- KRT19 (keratin 19)
- KRT7 (keratin 7)
- PLA2G10 (phospholipase A2 group X)
- PROM2 (prominin 2)
- RAB25 (RAB25, member RAS oncogene family)
- XBP1 (X-box binding protein 1)

Gene list: Lung v1-L2-Differentiating Basal
